Gene set: PMC8582123-13073 2021 996 MOESM3 ESM.xlsx-FOS-HIT FOS
Species: Homo sapiens
Database: Enrichr library Rummagene transcription factors
Study: PMC8582123
Set type: gene sets mined from supplementary tables of open-access papers
Resource: https://rummagene.com/

Genes (122):
DAAM1, CYP3A5, GDPGP1, PSG4, CEACAM5, LAMC2, PRH1, MAP4K4, FGD2, DTNB, MACF1, CBLB, MTMR11, SPEF2, DAB2, RASGRF1, CNGA1, APOBEC3F, SORL1, PRB2, FSIP1, PLA2G2A, LSP1, PERP, IL23A,
SOX4, WFDC2, ULBP2, AHNAK2, PRSS3, KPNA7, CTSD, S100A3, CTSV, SMAD3, DBN1, PSG6, TBX3, PTPRR, PRSS3P2, NFATC2, YPEL1, COBL, PRH2, APOBEC3H, IRF1, TEAD2, TNFRSF1B, PSG7, CEMIP,
PRSS23, STAT4, THSD4, ELFN2, RYR2, CEACAM6, RPS6KA2, SPIRE1, PSG8, IGFBP6, TUBG2, VAMP5, ARHGDIB, UBA7, TOX2, PSG1, MMP7, RIPOR3, B4GALT5, PPL, RHBDF2, CYP2S1, CEACAM1, PRSS2, ALDH1A3,
TXK, GSN, CTSL, NTN4, ECM1, DSP, S100A5, PSG9, PRB3, PSMB8, ULBP3, PDGFB, LONRF2, LFNG, PRB1, THBS2, CAST, CEACAM7, IL18, SYTL2, PRSS1, APOBEC3G, EMP3, GPSM1, TNC,
CAV3, BCAS1, SPNS2, AXL, NEBL, PRB4, TENT5A, PSG3, ULBP1, EEPD1, LXN, TNFRSF18, MAP2, ARL14, APOBEC3B, TCF7L2, CLU, ABCA1, FOS, FLNC, APOBEC3D, FLNA
